Baz2a
Mus musculus, miEAA, miRTarBase mature

microRNAs (6):
mmu-miR-324-3p, mmu-miR-329-3p, mmu-miR-1934-5p, mmu-miR-1199-5p, mmu-miR-3473c, mmu-miR-362-3p
